Organism: Homo sapiens
Source: Enrichr library DisGeNET
Set type: genes associated with a disease
Resource: https://www.disgenet.org

Genes (118):
AARS2 ACAD9 ACAT2 ADAMTS13 AGK AIFM1 ATPAF2 BCS1L CA5A CHCHD10 COA5 COA7 COA8 COQ4 COQ9 COX10 COX14 COX15 COX20 COX6B1 CYC1 DGUOK DLD EARS2 ECHS1
FARS2 FASTKD2 FBXL4 FOXRED1 GFM1 GTPBP3 GYS2 HTRA2 ISCU LDHA LIAS LIPT1 LRPPRC LYRM7 MDH2 MIPEP MPC1 MRPL3 MRPL44 MRPS16 MRPS22 MT-CO1 MT-CO2 MT-CO3 MT-ND1
MT-ND4 MT-ND5 MT-ND6 MT-TF MT-TH MT-TI MT-TK MT-TL1 MT-TN MT-TP MT-TQ MT-TS1 MT-TS2 MT-TW MTO1 MTRFR NARS2 NAXE NDUFA10 NDUFA12 NDUFA2 NDUFA9 NDUFAF2 NDUFAF6 NDUFS3
NDUFS4 NDUFS7 NDUFS8 OGDH PC PDHA1 PDSS1 PDSS2 PET100 PNPLA8 PNPO POLG POLG2 PUS1 RARS2 RMND1 RNASEH1 SCO1 SCO2 SDHA SDHAF1 SDHD SERAC1 SFXN4 SLC25A26
SLC25A3 SURF1 SYNJ1 TACO1 TARS2 TK2 TMEM70 TRMT10C TRMT5 TRMU TSFM TUFM TWNK TXN2 UQCC3 UQCRC2 UQCRQ YARS2

Gene list: Increased serum lactate
